# diffuse gastric cancer

Organism: Xenopus tropicalis
Source: Alliance of Genome Resources disease annotations
Evidence codes: IEA electronic annotation

A stomach cancer that is characterized by development of diffuse (signet ring cell) gastric cancer underneath the stomach lining.

Associated genes (1):
- map3k1 (mitogen-activated protein kinase kinase kinase 1): implicated via orthology, IEA based on MAP3K1 (Hsa)

Further genes annotated to more specific terms (2):
- cdh1 (cadherin 1, type 1)
- cdh3 (cadherin 3)

Identifier: DOID:0080763
Parent terms: is a stomach cancer
Child terms with annotated genes: hereditary diffuse gastric cancer (2)
